Gene list: vesicle fusion (GO:0006906)
Species: Danio rerio
Database: FishEnrichr library GO Biological Process 2018
Set type: genes annotated to a Gene Ontology biological process

Genes (50):
syt2a sytl3 syt5b vamp7 sytl1 stx10 vti1b sec22ba syt15 stx2b syt9a sytl5 rab7a gosr1 rab7b stx17 snap47 snap29 syt11b gosr2 syt14a stx11b stx12l syt10 syt16
sytl4 syt1a snap23 stx3a syt11a stx8 vti1a stx2a sec22bb stx19 stx4 syt9b syt1b syt13 syt14b snap25b zgc:100918 stx12 stx11a snap25a stx7l syt5a stx16 syt17 stx6
